posterior oblique muscle
Caenorhabditis elegans, Alliance of Genome Resources curated wild-type expression

specialized muscle in the male.

Identifier: WBbt:0005823
Parent terms: is a oblique male muscle

Genes expressed here (9):
- egl-5 (Homeobox protein egl-5): (Nematoda Life Stage, immunohistochemistry) PMID:10049576
- etr-1 (RRM domain-containing protein): (Nematoda Life Stage, in situ reporter) PMID:10556089
- gsa-1 (Guanine nucleotide-binding protein G(s) subunit alpha): (Nematoda Life Stage, in situ reporter) PMID:9272860
- itr-1 (Inositol 1,4,5-trisphosphate receptor itr-1): (Nematoda Life Stage, in situ reporter) PMID:15958491
- lev-11 (Levamisole resistant protein 11;Tropomyosin;Tropomyosin isoforms a/b/d/f;Tropomyosin isoforms c/e): (Nematoda Life Stage, in situ reporter) PMID:7666414
- plx-1 (Sema domain-containing protein): (Nematoda Life Stage, in situ reporter) PMID:15073148
- smp-1 (Sema domain-containing protein;Semaphorin-1A): (Nematoda Life Stage, in situ reporter) PMID:11959817
- tni-3 (Troponin I 3): (Nematoda Life Stage, RNA in situ) PMID:14747334
- unc-45 (UNC-45/Cro1/She4 central domain-containing protein): (Nematoda Life Stage, in situ reporter) PMID:10648570
